USP9Y (Homo sapiens): relations recorded in curated interaction databases

USP9Y interacts with ABRAXAS2 (IntAct) [PMID 19214193]; AKT2 (IntAct/BioGRID) [PMID 28514442]; BABAM1 (IntAct) [PMID 19214193]; CCDC9 (BioGRID) [PMID 33961781]; CCL16 (BioGRID) [PMID 33961781]; CFAP96 (BioGRID) [PMID 33961781]; CFTR (IntAct) [PMID 26618866]; CLK3 (IntAct/BioGRID) [PMID 28514442, 33961781]; CMYA5 (IntAct) [PMID 19343720]; COPS2 (IntAct) [PMID 19214193]; COPS3 (IntAct) [PMID 19214193]; COPS4 (IntAct) [PMID 19214193]; COPS5 (IntAct) [PMID 19214193]; COPS6 (IntAct) [PMID 19214193]; COPS7A (IntAct) [PMID 19214193]; COPS8 (IntAct) [PMID 19214193]; CSNK1E (IntAct/BioGRID) [PMID 23455922]; DCLRE1C (BioGRID) [PMID 33961781]; DDB1 (IntAct) [PMID 19214193]; DDHD1 (BioGRID) [PMID 33961781]; ECT2 (BioGRID) [PMID 31586073]; EIF4B (BioGRID) [PMID 29228324]; HEXIM1 (BioGRID) [PMID 29845934]; HS2ST1 (IntAct/BioGRID) [PMID 28514442]; HUWE1 (IntAct) [PMID 19214193].
USP9Y interacts with KANSL3 (BioGRID) [PMID 33961781]; KIAA0408 (BioGRID) [PMID 33961781]; KIF14 (BioGRID) [PMID 31586073]; KIF20A (BioGRID) [PMID 31586073]; KIF23 (BioGRID) [PMID 31586073]; LINC02912 (BioGRID) [PMID 33961781]; MAP2K3 (IntAct/BioGRID) [PMID 31980649]; MAPT (HPRD) [PMID 1723470]; MATR3 (BioGRID) [PMID 29884807]; NCKIPSD (IntAct/BioGRID) [PMID 28514442, 33961781]; OR52R1 (BioGRID) [PMID 33961781]; PAAF1 (IntAct) [PMID 19214193]; PHB1 (BioGRID) [PMID 27025967]; PLEKHA4 (BioGRID) [PMID 31091453]; PMS1 (BioGRID) [PMID 17148452]; PRKD1 (IntAct/BioGRID) [PMID 31980649]; PRKN (BioGRID) [PMID 35256949]; PSMA7 (IntAct) [PMID 19214193]; PSMC1 (IntAct) [PMID 19214193]; PSMC2 (IntAct) [PMID 19214193]; PSMC3 (IntAct) [PMID 19214193]; PSMC4 (IntAct) [PMID 19214193]; PSMC5 (IntAct) [PMID 19214193]; PSMD1 (IntAct) [PMID 19214193]; PSMD10 (IntAct) [PMID 19214193].
USP9Y interacts with PSMD11 (IntAct) [PMID 19214193]; PSMD12 (IntAct) [PMID 19214193]; PSMD14 (IntAct) [PMID 19214193]; PSMD2 (IntAct) [PMID 19214193]; PSMD3 (IntAct) [PMID 19214193]; PSMD5 (IntAct) [PMID 19214193]; PSMD6 (IntAct) [PMID 19214193]; PSMD7 (IntAct) [PMID 19214193]; PYCR1 (BioGRID) [PMID 33961781]; RAMAC (BioGRID) [PMID 33961781]; RNF20 (IntAct) [PMID 19214193]; ROR1 (IntAct/BioGRID) [PMID 35384245]; RPS6 (IntAct/BioGRID) [PMID 30021884]; RSPH1 (IntAct) [PMID 35914814]; SHC1 (IntAct/BioGRID) [PMID 19380743]; SIRT1 (IntAct/BioGRID) [PMID 19343720]; SOCS1 (BioGRID) [PMID 33961781]; TESK2 (IntAct/BioGRID) [PMID 32707033]; UBC (BioGRID) [PMID 23287719]; VCPIP1 (BioGRID) [PMID 33961781]; VSX1 (BioGRID) [PMID 26186194]; ZFP36L2 (BioGRID) [PMID 29449217]; ZNF331 (IntAct/BioGRID) [PMID 28514442, 33961781]; ZRANB1 (BioGRID) [PMID 35944360].